Disease: Acute Subdural Hematoma
Species: Rattus norvegicus
Database: Rat Genome Database disease ontology annotations
Description: Accumulation of blood in the SUBDURAL SPACE with acute onset of neurological symptoms. Symptoms may include loss of consciousness, severe HEADACHE, and deteriorating mental status.
Identifier: DOID:9007622
Synonyms: acute subdural hematomas; acute subdural hemorrhage
Parent terms: is a Subdural Hematoma
Evidence codes: IMP mutant phenotype; ISO sequence orthology

Genes annotated directly (3):
- Epo (erythropoietin): treatment, ISO PMID:23415790
- F7 (coagulation factor VII): ISO from CTD PMID:12503044
- Kcnn4 (potassium calcium-activated channel subfamily N member 4): treatment, IMP PMID:15379997
